Organism: Caenorhabditis elegans
Source: WormBase anatomy annotations
Further genes annotated only to more specific terms: 1629

Genes expressed here (32):
- rgba-1 (Defensin-like protein): WBPaper00053333
- sru-2 (Serpentine Receptor, class U): uncertain, WBPaper00053510
- srp-2 (Serpin domain-containing protein): partial, WBPaper00006476
- lst-1 (Lateral signaling target 1 protein): partial, WBPaper00006194
- bas-1 (Aromatic-L-amino-acid decarboxylase): WBPaper00045365
- ocr-3 (Ion transport domain-containing protein): partial, WBPaper00005350 | uncertain, WBPaper00005350
- arx-2 (Actin-related protein 2): WBPaper00059924
- flp-15 (FMRF-Like Peptide): WBPaper00024197
- djr-1.2 (Glutathione-independent glyoxalase DJR-1.2): WBPaper00041086
- F21G4.1 (Solute carrier organic anion transporter family member): WBPaper00046360
- unc-73 (CRAL-TRIO domain-containing protein;DH domain-containing protein;Rho guanine nucleotide exchange factor 26;Triple functional domain protein): uncertain, WBPaper00026785
- unc-6 (Netrin unc-6): WBPaper00036072
- mir-228 (ncRNA): uncertain, WBPaper00031382
- lin-26 (Transcription factor lin-26): WBPaper00002551
- cat-2 (Biopterin-dependent aromatic amino acid hydroxylase family profile domain-containing protein;Tyrosine 3-monooxygenase): WBPaper00045365
- slt-1 (Slit homolog 1 protein): partial, WBPaper00004900
- nhx-3 (putative Na(+)/H(+) antiporter nhx-3): WBPaper00005421
- flp-11 (SPLDEEDFAPESPLQ-amide): uncertain, WBPaper00024197
- dex-1 (Dendrite extension defective protein 1): WBPaper00055641
- sin-3 (Paired amphipathic helix protein sin-3): WBPaper00029394
- wrk-1 (Ig-like domain-containing protein): WBPaper00028566
- mocs-1 (Molybdenum cofactor sulfurase): WBPaper00053424
- daf-6 (SSD domain-containing protein): WBPaper00033037
- crp-1 (Cdc-42 Related Protein): WBPaper00025137
- ets-4 (Transcription factor ets-4): partial, WBPaper00004512; WBPaper00037624
- kcc-3 (Amino acid permease;Potassium/chloride cotransporter 3): uncertain, WBPaper00035082
- rga-2 (Rho GTPase-activating protein 20): partial, WBPaper00030733
- dop-1 (Dopamine receptor 1): partial, WBPaper00006180
- srp-6 (Serpin domain-containing protein): WBPaper00031025
- wsp-1 (CRIB domain-containing protein): WBPaper00059924
- gly-18 (GLYcosylation related): partial, WBPaper00005030
- rhy-1 (Regulator of hypoxia-inducible factor 1): partial, WBPaper00028496

Structure: socket cell
An interfacial epithelial cell which forms a distal cap on a sheath cell to bind the sheath of a sensillum to the neighboring hypodermis, via adherens junctions. There is often a narrow opening through the socket from the exterior into the sheath channel, allowing ciliated dendrites to be exposed to the external environment. The socket cell functions similarly to a glial cell.
Identifier: WBbt:0005750
Parent terms: is a interfacial epithelial cell; is a accessory cell
Child terms with annotated genes: spicule socket cell (4); amphid socket cell (681); phasmid socket cell (644); ADE socket cell (300); CEP socket cell (1070); IL socket cell (643); OL socket cell (484); PDE socket cell (649)
